# response to corticosterone (GO:0051412)

Organism: Homo sapiens
Source: miEAA, GO Annotations indirect mature

microRNAs (10):
- hsa-miR-26b-5p
- hsa-miR-335-5p
- hsa-miR-3658
- hsa-miR-4729
- hsa-miR-492
- hsa-miR-500a-5p
- hsa-miR-501-5p
- hsa-miR-5696
- hsa-miR-651-3p
- hsa-miR-6758-3p
